# decreased cardiac neural crest cell number

Organism: Mus musculus
Source: Mouse Genome Informatics, Mammalian Phenotype annotations of single-gene genotypes

reduction in the number of cardiac neural crest cells (NCCs), a subpopulation of cranial NCCs originating from the lower hindbrain between the otic placode and third somite; cardiac NCCs migrate to the circumpharyngeal ridge and then into the 3rd, 4th and 6th pharyngeal arches and the cardiac outflow tract (OFT), and contribute to the remodeling of arch arteries, septation of the cardiac OFT, closure of the ventricular septum, and innervation of the cardiac ganglia

Genes whose perturbation gives this phenotype (2):
- Ets1 (Ets proto-oncogene 1, transcription factor): Ets1<tm2Jml>/Ets1<tm2Jml> PMID:35899771
- Cited2 (Cbp/p300-interacting transactivator, with Glu/Asp-rich carboxy-terminal domain, 2): Cited2<tm1Bha>/Cited2<tm1Bha> PMID:11694877

Identifier: MP:0012749
Synonyms: decreased cardiac NCC number; reduced cardiac NCC number; reduced cardiac neural crest cell number
Parent terms: is a decreased neural crest cell number; is a abnormal cardiac neural crest cell morphology
Child terms with annotated genes: absent cardiac neural crest cells (1)
